Organism: Mus musculus
Source: DIANA-TarBase v9

Targets supported by HITS-CLIP (5):
- Bach2 (BTB and CNC homology, basic leucine zipper transcription factor 2)
- Spdl1 (spindle apparatus coiled-coil protein 1)
- Pip4p1 (phosphatidylinositol-4,5-bisphosphate 4-phosphatase 1)
- Chd7 (chromodomain helicase DNA binding protein 7)
- Dcph1 (damage control phosphatase 1)

microRNA: mmu-miR-7647-3p
